# cellular oxidant detoxification

Organism: Candida albicans SC5314
Source: Gene Ontology annotations
Aspect: biological process
Evidence codes: IEA electronic annotation

Any process carried out at the cellular level that reduces or removes the toxicity superoxide radicals or hydrogen peroxide.

Genes annotated directly (1):
- PRX1 (thioredoxin peroxidase): acts upstream of or within, IEA

Further genes annotated to more specific terms (12):
- CAT1 (catalase A)
- CCS1 (copper chaperone)
- GPX31
- SOD1 (superoxide dismutase)
- SOD3 (Sod3p)
- SOD4 (Sod4p)
- SOD5 (Sod5p)
- SOD6 (Sod6p)
- TRR1 (thioredoxin-disulfide reductase)
- TSA1 (thioredoxin peroxidase)
- TSA1B (Tsa1bp)
- TTR1 (dithiol glutaredoxin)

Identifier: GO:0098869
Parent terms: is a cellular detoxification
Child terms with annotated genes: removal of superoxide radicals (8); cellular detoxification of hydrogen peroxide (4)
